Unilateral Cleft Palate
Homo sapiens, Harmonizome dataset DisGeNET Gene-Disease Associations

Link: https://www.disgenet.org/browser/0/1/0/C4022143
Set type: disease
Association: gene-disease associations curated from genetic association studies
Measurement: genetic association by data aggregation from genome-wide association and other genetic association studies

Genes (12):
BMP4, TP63, TBX2, CDH1, IRF6, DLG1, SUMO1, NECTIN1, CDH11, DLX4, ARHGAP29, MSX1
